Set: CINNARIZINE
Species: Homo sapiens
Database: Harmonizome dataset DGIdb Drug Targets 2026
Link: https://dgidb.org/results?searchType=drug&searchTerms=CINNARIZINE
Set type: drug
Association: protein-drug associations by data aggregation and curation
Measurement: association by data aggregation

Genes (11):
- CFL1 (cofilin 1)
- JUN (Jun proto-oncogene, AP-1 transcription factor subunit)
- CACNA1F (calcium voltage-gated channel subunit alpha1 F)
- CDK1 (cyclin dependent kinase 1)
- CACNA1D (calcium voltage-gated channel subunit alpha1 D)
- HRH1 (histamine receptor H1)
- CACNA1S (calcium voltage-gated channel subunit alpha1 S)
- CACNA1C (calcium voltage-gated channel subunit alpha1 C)
- NPSR1 (neuropeptide S receptor 1)
- TP53 (tumor protein p53)
- KCNH2 (potassium voltage-gated channel subfamily H member 2)
